Gene list: GOBP_L_METHIONINE_CYCLE
Species: Mus musculus
Database: MSigDB 2026.2.Mm, GO biological process
Description: L-methionine cycle
Exact source: GO:0033353

Members (10):
Adi1, Ahcy, Ahcyl1, Ahcyl2, Apip, Enoph1, Gnmt, Mri1, Mtap, Mtrr
